Disease: hypoglycemia
Species: Saccharomyces cerevisiae S288C
Database: Alliance of Genome Resources disease annotations
Description: A glucose metabolism disease that is characterized by abnormally low levels of blood glucose.
Identifier: DOID:9993
Synonyms: Fasting Hypoglycemia; hypoglycaemia; Postabsorptive Hypoglycemia; Postprandial Hypoglycemia; Reactive Hypoglycemia
Parent terms: is a endocrine pancreas disease; is a glucose metabolism disease
Child terms with annotated genes: HMG-CoA synthase 2 deficiency (1); leucine-sensitive hypoglycemia of infancy (1); hypoinsulinemic hypoglycemia with hemihypertrophy (1); hyperinsulinemic hypoglycemia (10)
Evidence codes: IEA electronic annotation; ISS sequence or structural similarity

Associated genes (11):
- GDH1 (glutamate dehydrogenase (NADP(+)) GDH1): implicated via orthology, IEA based on GLUD1 (Hsa)
- HXK1 (hexokinase 1): implicated via orthology, IEA based on GCK (Hsa)
- EMI2 (putative glucokinase): implicated via orthology, IEA based on GCK (Hsa)
- GIP2 (Gip2p): implicated via orthology, IEA based on PPP1R3A (Hsa)
- SCH9 (serine/threonine protein kinase SCH9): implicated via orthology, IEA based on AKT2 (Hsa)
- ERS1 (cystinosin-like protein ERS1): implicated, ISS based on SLC16A1 (Hsa) PMID:25860149
- GDH3 (glutamate dehydrogenase (NADP(+)) GDH3): implicated via orthology, IEA based on GLUD1 (Hsa)
- GLK1 (glucokinase): implicated via orthology, IEA based on GCK (Hsa)
- PIG2 (putative protein phosphatase regulator PIG2): implicated via orthology, IEA based on PPP1R3A (Hsa)
- KIN28 (TFIIH complex serine/threonine-protein kinase subunit KIN28): implicated, ISS based on AKT2 (Hsa) PMID:28542158
- HXK2 (hexokinase 2): implicated via orthology, IEA based on GCK (Hsa)

Further genes annotated to more specific terms (4):
RIM2, ESBP6, ERG13, VMR1
